microRNA set: nuclear chromosome segregation
Species: Mus musculus
Database: miEAA, miRPathDB GO Biological process mature

microRNAs (2):
- mmu-miR-1932
- mmu-miR-450a-5p
